# resistance to chemicals: increased (acivicin) (part 2 of 2)

Organism: Saccharomyces cerevisiae S288C
Source: Saccharomyces Genome Database phenotype annotations

Genes whose perturbation gives this phenotype, continued:
- PRE1: conditional, systematic mutation set PMID:36192463
- PRE10: conditional, systematic mutation set PMID:36192463
- PRE6: conditional, systematic mutation set PMID:36192463
- PRO3: conditional, systematic mutation set PMID:36192463
- PRP11 (spliceosome assembly protein PRP11): conditional, systematic mutation set PMID:36192463
- PRP18: conditional, systematic mutation set PMID:36192463
- PRP19: conditional, systematic mutation set PMID:36192463
- PRP2 (DEAH-box RNA-dependent ATPase PRP2): conditional, systematic mutation set PMID:36192463
- PRP21: conditional, systematic mutation set PMID:36192463
- PRP22: conditional, systematic mutation set PMID:36192463
- PRP24: conditional, systematic mutation set PMID:36192463
- PRP28: conditional, systematic mutation set PMID:36192463
- PRP3: conditional, systematic mutation set PMID:36192463
- PRP31: conditional, systematic mutation set PMID:36192463
- PRP38: conditional, systematic mutation set PMID:36192463
- PRP39: conditional, systematic mutation set PMID:36192463
- PRP4: conditional, systematic mutation set PMID:36192463
- PRP40 (snoRNA-splicing protein PRP40): conditional, systematic mutation set PMID:36192463
- PRP43 (DEAH-box ATP-dependent RNA helicase PRP43): conditional, systematic mutation set PMID:36192463
- PRP5: conditional, systematic mutation set PMID:36192463
- PRP6: conditional, systematic mutation set PMID:36192463
- PRP9: conditional, systematic mutation set PMID:36192463
- PSA1: conditional, systematic mutation set PMID:36192463
- PSF1: conditional, systematic mutation set PMID:36192463
- PSF2: conditional, systematic mutation set PMID:36192463
- PUP1 (proteasome core particle subunit beta 2): conditional, systematic mutation set PMID:36192463
- QRI1: conditional, systematic mutation set PMID:36192463
- RAM1: conditional, systematic mutation set PMID:36192463
- RAM2: conditional, systematic mutation set PMID:36192463
- RAP1: conditional, systematic mutation set PMID:36192463
- RBA50 (Rba50p): conditional, systematic mutation set PMID:36192463
- RCL1: conditional, systematic mutation set PMID:36192463
- RDS3: conditional, systematic mutation set PMID:36192463
- RER2: conditional, systematic mutation set PMID:36192463
- RHO1: conditional, systematic mutation set PMID:36192463
- RHO3 (Rho family GTPase RHO3): conditional, systematic mutation set PMID:36192463
- RIO1 (protein kinase RIO1): conditional, systematic mutation set PMID:36192463
- RIO2 (protein kinase RIO2): conditional, systematic mutation set PMID:36192463
- RIX7: conditional, systematic mutation set PMID:36192463
- RKI1: conditional, systematic mutation set PMID:36192463
- RLP24: conditional, systematic mutation set PMID:36192463
- RNA14: conditional, systematic mutation set PMID:36192463
- RNT1: conditional, systematic mutation set PMID:36192463
- ROX3: conditional, systematic mutation set PMID:36192463
- RPA135: conditional, systematic mutation set PMID:36192463
- RPA190: conditional, systematic mutation set PMID:36192463
- RPA43: conditional, systematic mutation set PMID:36192463
- RPB10: conditional, systematic mutation set PMID:36192463
- RPB11: conditional, systematic mutation set PMID:36192463
- RPB2: conditional, systematic mutation set PMID:36192463
- RPB3: conditional, systematic mutation set PMID:36192463
- RPB5: conditional, systematic mutation set PMID:36192463
- RPB7: conditional, systematic mutation set PMID:36192463
- RPC11: conditional, systematic mutation set PMID:36192463
- RPC19: conditional, systematic mutation set PMID:36192463
- RPC31: conditional, systematic mutation set PMID:36192463
- RPC34: conditional, systematic mutation set PMID:36192463
- RPC53: conditional, systematic mutation set PMID:36192463
- RPC82 (DNA-directed RNA polymerase III subunit C82): conditional, systematic mutation set PMID:36192463
- RPF1 (rRNA-binding ribosome biosynthesis protein RPF1): conditional, systematic mutation set PMID:36192463
- RPG1: conditional, systematic mutation set PMID:36192463
- RPL15A: conditional, systematic mutation set PMID:36192463
- RPL17A: conditional, systematic mutation set PMID:36192463
- RPL28 (60S ribosomal protein uL15 RPL28): conditional, systematic mutation set PMID:36192463
- RPL30: conditional, systematic mutation set PMID:36192463
- RPL33A: conditional, systematic mutation set PMID:36192463
- RPM2: conditional, systematic mutation set PMID:36192463
- RPN2: conditional, systematic mutation set PMID:36192463
- RPN3: conditional, systematic mutation set PMID:36192463
- RPN7: conditional, systematic mutation set PMID:36192463
- RPO21 (DNA-directed RNA polymerase II core subunit RPO21): conditional, systematic mutation set PMID:36192463
- RPO31: conditional, systematic mutation set PMID:36192463
- RPP1 (RNA-binding RNA processing protein RPP1): conditional, systematic mutation set PMID:36192463
- RPR2: conditional, systematic mutation set PMID:36192463
- RPS3: conditional, systematic mutation set PMID:36192463
- RPS31: conditional, systematic mutation set PMID:36192463
- RPT2: conditional, systematic mutation set PMID:36192463
- RRN11: conditional, systematic mutation set PMID:36192463
- RRN3: conditional, systematic mutation set PMID:36192463
- RRN7: conditional, systematic mutation set PMID:36192463
- RRP12: conditional, systematic mutation set PMID:36192463
- RRP15: conditional, systematic mutation set PMID:36192463
- RRP17: conditional, systematic mutation set PMID:36192463
- RRP3: conditional, systematic mutation set PMID:36192463
- RRP42 (exosome non-catalytic core subunit RRP42): conditional, systematic mutation set PMID:36192463
- RRP43: conditional, systematic mutation set PMID:36192463
- RRP45: conditional, systematic mutation set PMID:36192463
- RRP46: conditional, systematic mutation set PMID:36192463
- RRP5: conditional, systematic mutation set PMID:36192463
- RSC3: conditional, systematic mutation set PMID:36192463
- RSC4: conditional, systematic mutation set PMID:36192463
- RSC58: conditional, systematic mutation set PMID:36192463
- RSC8: conditional, systematic mutation set PMID:36192463
- RSC9: conditional, systematic mutation set PMID:36192463
- RSE1: conditional, systematic mutation set PMID:36192463
- RSP5: conditional, systematic mutation set PMID:36192463
- RTS2: conditional, systematic mutation set PMID:36192463
- RVB1: conditional, systematic mutation set PMID:36192463
- SAM50: conditional, systematic mutation set PMID:36192463
- SAS10: conditional, systematic mutation set PMID:36192463
- SCC2: conditional, systematic mutation set PMID:36192463
- SCC4: conditional, systematic mutation set PMID:36192463
- SDO1: conditional, systematic mutation set PMID:36192463
- SEC10: conditional, systematic mutation set PMID:36192463
- SEC12: conditional, systematic mutation set PMID:36192463
- SEC13: conditional, systematic mutation set PMID:36192463
- SEC14: conditional, systematic mutation set PMID:36192463
- SEC15: conditional, systematic mutation set PMID:36192463
- SEC18 (AAA family ATPase SEC18): conditional, systematic mutation set PMID:36192463
- SEC20: conditional, systematic mutation set PMID:36192463
- SEC22: conditional, systematic mutation set PMID:36192463
- SEC24: conditional, systematic mutation set PMID:36192463
- SEC3: conditional, systematic mutation set PMID:36192463
- SEC31: conditional, systematic mutation set PMID:36192463
- SEC39 (Sec39p): conditional, systematic mutation set PMID:36192463
- SEC4: conditional, systematic mutation set PMID:36192463
- SEC61: conditional, systematic mutation set PMID:36192463
- SEC62: conditional, systematic mutation set PMID:36192463
- SEC65: conditional, systematic mutation set PMID:36192463
- SEC8: conditional, systematic mutation set PMID:36192463
- SED5: conditional, systematic mutation set PMID:36192463
- SEN2: conditional, systematic mutation set PMID:36192463
- SFT1: conditional, systematic mutation set PMID:36192463
- SGD1: conditional, systematic mutation set PMID:36192463
- SGV1: conditional, systematic mutation set PMID:36192463
- SHQ1 (Hsp90 cochaperone SHQ1): conditional, systematic mutation set PMID:36192463
- SHR3: conditional, systematic mutation set PMID:36192463
- SKP1: conditional, systematic mutation set PMID:36192463
- SLD2: conditional, systematic mutation set PMID:36192463
- SLD3: conditional, systematic mutation set PMID:36192463
- SLD5: conditional, systematic mutation set PMID:36192463
- SLI15: conditional, systematic mutation set PMID:36192463
- SLN1: conditional, systematic mutation set PMID:36192463
- SLU7: conditional, systematic mutation set PMID:36192463
- SLY1: conditional, systematic mutation set PMID:36192463
- SMC1: conditional, systematic mutation set PMID:36192463
- SMC3: conditional, systematic mutation set PMID:36192463
- SMC6: conditional, systematic mutation set PMID:36192463
- SMD1: conditional, systematic mutation set PMID:36192463
- SMD2: conditional, systematic mutation set PMID:36192463
- SMP3: conditional, systematic mutation set PMID:36192463
- SMX3 (mRNA splicing protein SMX3): conditional, systematic mutation set PMID:36192463
- SNU114: conditional, systematic mutation set PMID:36192463
- SNU13: conditional, systematic mutation set PMID:36192463
- SNU56: conditional, systematic mutation set PMID:36192463
- SNU71: conditional, systematic mutation set PMID:36192463
- SOG2: conditional, systematic mutation set PMID:36192463
- SPB1: conditional, systematic mutation set PMID:36192463
- SPC105: conditional, systematic mutation set PMID:36192463
- SPC25: conditional, systematic mutation set PMID:36192463
- SPC3: conditional, systematic mutation set PMID:36192463
- SPC98: conditional, systematic mutation set PMID:36192463
- SPN1: conditional, systematic mutation set PMID:36192463
- SPP2: conditional, systematic mutation set PMID:36192463
- SPP382: conditional, systematic mutation set PMID:36192463
- SPT15: conditional, systematic mutation set PMID:36192463
- SPT16 (chromatin-remodeling protein SPT16): conditional, systematic mutation set PMID:36192463
- SRP14: conditional, systematic mutation set PMID:36192463
- SRP21: conditional, systematic mutation set PMID:36192463
- SRP68: conditional, systematic mutation set PMID:36192463
- SRP72: conditional, systematic mutation set PMID:36192463
- SRV2: conditional, systematic mutation set PMID:36192463
- SSC1 (Hsp70 family ATPase SSC1): conditional, systematic mutation set PMID:36192463
- SSS1 (translocon subunit SSS1): conditional, systematic mutation set PMID:36192463
- SSY1: conditional, systematic mutation set PMID:36192463
- SSY5: conditional, systematic mutation set PMID:36192463
- STT3: conditional, systematic mutation set PMID:36192463
- SUA7: conditional, systematic mutation set PMID:36192463
- SUB2: conditional, systematic mutation set PMID:36192463
- SUI3: conditional, systematic mutation set PMID:36192463
- SWC4: conditional, systematic mutation set PMID:36192463
- SWD2: conditional, systematic mutation set PMID:36192463
- SWI1: conditional, systematic mutation set PMID:36192463
- SWP1: conditional, systematic mutation set PMID:36192463
- SYF1: conditional, systematic mutation set PMID:36192463
- TAD2: conditional, systematic mutation set PMID:36192463
- TAD3: conditional, systematic mutation set PMID:36192463
- TAF1: conditional, systematic mutation set PMID:36192463
- TAF11: conditional, systematic mutation set PMID:36192463
- TAF13: conditional, systematic mutation set PMID:36192463
- TAF4: conditional, systematic mutation set PMID:36192463
- TAF5: conditional, systematic mutation set PMID:36192463
- TAF6: conditional, systematic mutation set PMID:36192463
- TAF7: conditional, systematic mutation set PMID:36192463
- TAF8: conditional, systematic mutation set PMID:36192463
- TAF9: conditional, systematic mutation set PMID:36192463
- TAH18: conditional, systematic mutation set PMID:36192463
- TBF1 (Tbf1p): conditional, systematic mutation set PMID:36192463
- TCP1: conditional, systematic mutation set PMID:36192463
- TEL2: conditional, systematic mutation set PMID:36192463
- TFB2: conditional, systematic mutation set PMID:36192463
- TFC6: conditional, systematic mutation set PMID:36192463
- TFC8: conditional, systematic mutation set PMID:36192463
- TFG1: conditional, systematic mutation set PMID:36192463
- TIF6: conditional, systematic mutation set PMID:36192463
- TIM17: conditional, systematic mutation set PMID:36192463
- TIM22: conditional, systematic mutation set PMID:36192463
- TIM44: conditional, systematic mutation set PMID:36192463
- TIM50: conditional, systematic mutation set PMID:36192463
- TIP20: conditional, systematic mutation set PMID:36192463
- TLG1: conditional, systematic mutation set PMID:36192463
- TOA1: conditional, systematic mutation set PMID:36192463
- TOA2: conditional, systematic mutation set PMID:36192463
- TOM22: conditional, systematic mutation set PMID:36192463
- TOM40: conditional, systematic mutation set PMID:36192463
- TOR2: conditional, systematic mutation set PMID:36192463
- TPT1: conditional, systematic mutation set PMID:36192463
- TRL1: conditional, systematic mutation set PMID:36192463
- TRM112: conditional, systematic mutation set PMID:36192463
- TRS130: conditional, systematic mutation set PMID:36192463
- TRS20: conditional, systematic mutation set PMID:36192463
- TRZ1: conditional, systematic mutation set PMID:36192463
- TSC10: conditional, systematic mutation set PMID:36192463
- TSC11 (TORC2 complex subunit TSC11): conditional, systematic mutation set PMID:36192463
- TSR1 (small subunit rRNA maturation protein TSR1): conditional, systematic mutation set PMID:36192463
- TYS1: conditional, systematic mutation set PMID:36192463
- UBA2 (E1 ubiquitin-activating protein UBA2): conditional, systematic mutation set PMID:36192463
- UBC1: conditional, systematic mutation set PMID:36192463
- UFD1: conditional, systematic mutation set PMID:36192463
- UFE1: conditional, systematic mutation set PMID:36192463
- ULP1: conditional, systematic mutation set PMID:36192463
- URB2: conditional, systematic mutation set PMID:36192463
- USE1: conditional, systematic mutation set PMID:36192463
- USO1: conditional, systematic mutation set PMID:36192463
- UTP13: conditional, systematic mutation set PMID:36192463
- UTP15: conditional, systematic mutation set PMID:36192463
- UTP21: conditional, systematic mutation set PMID:36192463
- UTP22 (rRNA-processing protein UTP22): conditional, systematic mutation set PMID:36192463
- UTP25: conditional, systematic mutation set PMID:36192463
- UTP5: conditional, systematic mutation set PMID:36192463
- UTP8: conditional, systematic mutation set PMID:36192463
- UTP9: conditional, systematic mutation set PMID:36192463
- VAS1 (valine--tRNA ligase): conditional, systematic mutation set PMID:36192463
- VTC4: conditional, systematic mutation set PMID:36192463
- WBP1: conditional, systematic mutation set PMID:36192463
- WRS1: conditional, systematic mutation set PMID:36192463
- YAE1: conditional, systematic mutation set PMID:36192463
- YHC1: conditional, systematic mutation set PMID:36192463
- YIP1: conditional, systematic mutation set PMID:36192463
- YJU2: conditional, systematic mutation set PMID:36192463
- YKT6: conditional, systematic mutation set PMID:36192463
- YPD1: conditional, systematic mutation set PMID:36192463
- YPP1: conditional, systematic mutation set PMID:36192463
- YPT1: conditional, systematic mutation set PMID:36192463
- YTH1: conditional, systematic mutation set PMID:36192463
- YTM1: conditional, systematic mutation set PMID:36192463
- ZIM17: conditional, systematic mutation set PMID:36192463
- ZPR1 (zinc finger-containing protein ZPR1): conditional, systematic mutation set PMID:36192463

Parent terms: is a resistance to chemicals: increased
